# GOBP_REGULATION_OF_PROTEIN_LOCALIZATION_TO_CILIUM

Organism: Mus musculus
Source: MSigDB 2026.2.Mm, GO biological process

regulation of protein localization to cilium

Members (14):
- Ccdc88a (coiled coil domain containing 88A)
- Ift27 (intraflagellar transport 27)
- Dzip1 (DAZ interacting protein 1)
- Lztfl1 (leucine zipper transcription factor-like 1)
- Gsk3b (glycogen synthase kinase 3 beta)
- Crocc (ciliary rootlet coiled-coil, rootletin)
- Efcab7 (EF-hand calcium binding domain 7)
- Ccdc66 (coiled-coil domain containing 66)
- Grk2 (G protein-coupled receptor kinase 2)
- Gas8
- Entr1 (endosome associated trafficking regulator 1)
- Inpp5e (inositol polyphosphate-5-phosphatase E)
- Arrb1 (arrestin, beta 1)
- Gdi2 (GDP dissociation inhibitor 2)

Exact source: GO:1903564
